# N-acetylglucosamine catabolic process

Organism: Rattus norvegicus
Source: Gene Ontology annotations
Aspect: biological process
Evidence codes: IBA biological aspect of ancestor; ISO sequence orthology

The chemical reactions and pathways resulting in the breakdown of N-acetylglucosamine. The D isomer is a common structural unit of glycoproteins in plants, bacteria and animals; it is often the terminal sugar of an oligosaccharide group of a glycoprotein.

Genes annotated directly (3):
- Gnpda2 (glucosamine-6-phosphate deaminase 2): involved in, IBA
- Amdhd2 (amidohydrolase domain containing 2): involved in, IBA
- Nagk (N-acetylglucosamine kinase): involved in, ISO

Identifier: GO:0006046
Synonyms: N-acetylglucosamine breakdown; N-acetylglucosamine catabolism; N-acetylglucosamine degradation
Parent terms: is a N-acetylglucosamine metabolic process; is a glucosamine-containing compound catabolic process
